# intramolecular transferase activity

Organism: Caenorhabditis elegans
Source: Gene Ontology annotations
Aspect: molecular function
Evidence codes: IEA electronic annotation

Catalysis of the transfer of a functional group from one position to another within a single molecule.

Genes annotated directly (1):
- mmcm-1 (putative methylmalonyl-CoA mutase, mitochondrial): enables, IEA

Further genes annotated to more specific terms (15):
- pgm-3 (Phosphoacetylglucosamine mutase)
- F52B11.2 (putative phosphomannomutase)
- Y73B6BL.29 (tRNA pseudouridine synthase)
- ZK287.7 (RNA_ligase domain-containing protein)
- K07E8.7 (Pseudouridine synthase)
- B0024.11 (Putative pseudouridine synthase B0024.11)
- Y48C3A.20 (tRNA pseudouridine(55) synthase)
- pgm-2 (PGM_PMM_I domain-containing protein;Phosphoglucomutase-2)
- pgm-1 (phosphoglucomutase (alpha-D-glucose-1,6-bisphosphate-dependent))
- Y43B11AR.3 (TruB_N domain-containing protein)
- dkc-1 (Putative H/ACA ribonucleoprotein complex subunit 4)
- pus-1 (Pseudouridylate synthase 1 homolog;tRNA pseudouridine synthase)
- ipgm-1 (2,3-bisphosphoglycerate-independent phosphoglycerate mutase)
- tag-124 (putative tRNA pseudouridine synthase tag-124)
- glf-1 (Amine oxidase domain-containing protein)

Identifier: GO:0016866
Synonyms: mutase activity
Parent terms: is a isomerase activity
Child terms with annotated genes: methylmalonyl-CoA mutase activity (1); UDP-galactopyranose mutase activity (1); pseudouridine synthase activity (9); intramolecular phosphotransferase activity (5)
